REC-15/3079
Homo sapiens, Probes & Drugs

Targets (5):
- ADRA1D (adrenoceptor alpha 1D): biochemical pActivity 8.24
- DRD2 (dopamine receptor D2): biochemical pActivity 6.06
- ADRA1B (adrenoceptor alpha 1B): biochemical pActivity 6.98
- HTR1A (5-hydroxytryptamine receptor 1A): antagonist; biochemical pActivity 9.7
- ADRA1A (adrenoceptor alpha 1A): biochemical pActivity 7.09
